microRNA set: GO0060411 cardiac septum morphogenesis
Species: Rattus norvegicus
Database: miEAA, miRWalk GO mature

microRNAs (1):
rno-miR-34a-5p
